parkinsonian
Homo sapiens, Harmonizome dataset GeneRIF Biological Term Annotations

Set type: biological term
Association: gene-biological term associations from literature-supported statements describing functions of genes
Measurement: association by literature curation

Genes (15):
FMR1 PINK1 S100B GBA1 LRRK2 APOH GRN DRD2 NEFL TNFRSF1A SNCA C9orf72 PDIA3 NQO1 RGS2
